# Insulin Sensitivity

Organism: Homo sapiens
Source: DisGeNET, all sources
Class: Pathologic Function

Score 0.3 or more (60):
- ACACB (acetyl-CoA carboxylase beta)
- ADRB2 (adrenoceptor beta 2)
- AHR (aryl hydrocarbon receptor)
- AR (androgen receptor)
- STS (steroid sulfatase)
- C3 (complement C3)
- CASP1 (caspase 1)
- CD36 (CD36 molecule (CD36 blood group))
- CD40 (CD40 molecule)
- CD68 (CD68 molecule)
- CPE (carboxypeptidase E)
- CTF1 (cardiotrophin 1)
- EGFR (epidermal growth factor receptor)
- GH1 (growth hormone 1)
- GNAS (GNAS complex locus)
- GPX3 (glutathione peroxidase 3)
- HMGA1 (high mobility group AT-hook 1)
- HMOX1 (heme oxygenase 1)
- NR4A1 (nuclear receptor subfamily 4 group A member 1)
- HSD11B1 (hydroxysteroid 11-beta dehydrogenase 1)
- IGFALS (insulin like growth factor binding protein acid labile subunit)
- IGFBP2 (insulin like growth factor binding protein 2)
- INS (insulin)
- INSR (insulin receptor)
- IRS1 (insulin receptor substrate 1)
- ITGAM (integrin subunit alpha M)
- KCNJ11 (potassium inwardly rectifying channel subfamily J member 11)
- LEP (leptin)
- LEPR (leptin receptor)
- LIPC (lipase C, hepatic type)
- MC4R (melanocortin 4 receptor)
- MRC1 (mannose receptor C-type 1)
- NOS3 (nitric oxide synthase 3)
- PIK3R1 (phosphoinositide-3-kinase regulatory subunit 1)
- PLTP (phospholipid transfer protein)
- PPARA (peroxisome proliferator activated receptor alpha)
- PPARG (peroxisome proliferator activated receptor gamma)
- PRKAA1 (protein kinase AMP-activated catalytic subunit alpha 1)
- PRKAA2 (protein kinase AMP-activated catalytic subunit alpha 2)
- PRKAR1A (protein kinase cAMP-dependent type I regulatory subunit alpha)
- PTEN (phosphatase and tensin homolog)
- PTPN1 (protein tyrosine phosphatase non-receptor type 1)
- CCL2 (C-C motif chemokine ligand 2)
- SELENOP (selenoprotein P)
- SLC2A4 (solute carrier family 2 member 4)
- SOD2 (superoxide dismutase 2)
- SREBF1 (sterol regulatory element binding transcription factor 1)
- SREBF2 (sterol regulatory element binding transcription factor 2)
- TNF (tumor necrosis factor)
- XBP1 (X-box binding protein 1)
- NR4A3 (nuclear receptor subfamily 4 group A member 3)
- IRS2 (insulin receptor substrate 2)
- CD163 (CD163 molecule)
- ADIPOQ (adiponectin, C1Q and collagen domain containing)
- SIRT1 (sirtuin 1)
- RETN (resistin)
- TRIB3 (tribbles pseudokinase 3)
- NEIL1 (nei like DNA glycosylase 1)
- KLF14 (KLF transcription factor 14)
- METRNL (meteorin like, glial cell differentiation regulator)

Score 0.1 to 0.3 (2):
SCD, FGF19

UMLS: C0920563
